Endothelial cell, Undefined, Infantile Hemangiomas
Homo sapiens, CellMarker 2.0

Cell Ontology: CL:0000115
Papers: Infantile hemangiomas exhibit neural crest and pericyte markers. Annals of plastic surgery 2014 (PMID 24401806)
Tissue: Undefined
Condition: Infantile Hemangiomas

Marker genes (1):
- PECAM1 (platelet and endothelial cell adhesion molecule 1): reported as CD31; experiment (PMID 24401806)
